cardiac muscle cell action potential involved in contraction
Rattus norvegicus, Gene Ontology annotations

An action potential that occurs in a cardiac muscle cell and is involved in its contraction.

Identifier: GO:0086002
Parent terms: is a cardiac muscle cell action potential; part of cardiac muscle cell contraction
Child terms with annotated genes: ventricular cardiac muscle cell action potential (20); atrial cardiac muscle cell action potential (11)
Aspect: biological process
Evidence codes: IBA biological aspect of ancestor; IEA electronic annotation; ISO sequence orthology; ISS sequence or structural similarity

Genes annotated directly (9):
- Scn3b (sodium voltage-gated channel beta subunit 3): involved in, IEA; ISO
- Scn4b (sodium voltage-gated channel beta subunit 4): involved in, IBA; ISO
- Cacna1g (calcium voltage-gated channel subunit alpha1 G): involved in, ISS
- Scn1b (sodium voltage-gated channel beta subunit 1): involved in, IBA; ISO
- Cacna1c (calcium voltage-gated channel subunit alpha1 C): involved in, ISS; ISO
- Kcnj2 (potassium inwardly-rectifying channel, subfamily J, member 2): involved in, IEA; ISO
- Kcnd3 (potassium voltage-gated channel subfamily D member 3): acts upstream of or within, ISO
- Scn5a (sodium voltage-gated channel alpha subunit 5): acts upstream of or within, ISO | involved in, ISS; ISO
- Scn2b (sodium voltage-gated channel beta subunit 2): involved in, IBA; IEA; ISO

Genes annotated directly: involved in, ISO (6):
- Cacna2d1 (calcium voltage-gated channel auxiliary subunit alpha2delta 1)
- Kcne1 (potassium voltage-gated channel subfamily E regulatory subunit 1)
- Pkp2 (plakophilin 2)
- Scn1a (sodium voltage-gated channel alpha subunit 1)
- Cacna1d (calcium voltage-gated channel subunit alpha1 D)
- Kcne2 (potassium voltage-gated channel subfamily E regulatory subunit 2)

Further genes annotated to more specific terms (18):
- Nup155 (nucleoporin 155)
- Ryr2 (ryanodine receptor 2)
- Snta1 (syntrophin, alpha 1)
- Cacnb2 (calcium voltage-gated channel auxiliary subunit beta 2)
- Dlg1 (discs large MAGUK scaffold protein 1)
- Kcna5 (potassium voltage-gated channel subfamily A member 5)
- Kcnj5 (potassium inwardly-rectifying channel, subfamily J, member 5)
- Kcnq1 (potassium voltage-gated channel subfamily Q member 1)
- Gpd1l (glycerol-3-phosphate dehydrogenase 1 like)
- Kcnj8 (potassium inwardly-rectifying channel, subfamily J, member 8)
- Cav3 (caveolin 3)
- Kcnn2 (potassium calcium-activated channel subfamily N member 2)
- Gja5 (gap junction protein, alpha 5)
- Ank2 (ankyrin 2)
- Kcne4 (potassium voltage-gated channel subfamily E regulatory subunit 4)
- Kcne3 (potassium voltage-gated channel subfamily E regulatory subunit 3)
- Kcnh2 (potassium voltage-gated channel subfamily H member 2)
- Kcne5 (potassium voltage-gated channel subfamily E regulatory subunit 5)
